Organism: Mus musculus
Source: Gene Ontology annotations
Aspect: biological process
Further genes annotated only to more specific terms: 931
Evidence codes: IBA biological aspect of ancestor; IDA direct assay; IEA electronic annotation; IGI genetic interaction; IMP mutant phenotype; ISO sequence orthology; ISS sequence or structural similarity; NAS non-traceable author statement; TAS traceable author statement

Genes annotated directly (58):
- Abi3 (ABI family member 3): acts upstream of or within, ISO | involved in, IBA
- Ajuba (ajuba LIM protein): acts upstream of or within, IDA PMID:15728191; IMP PMID:15728191
- Akt1 (Akt serine/threonine kinase 1): involved in, ISS; ISO; IEA
- Amot (angiomotin): acts upstream of or within, ISO | involved in, IBA
- Apc (APC, WNT signaling pathway regulator): acts upstream of or within, IGI with Myc (regulates cell migration) PMID:17377531; IMP (regulates cell migration) PMID:9371501
- B4galt1 (UDP-Gal:betaGlcNAc beta 1,4- galactosyltransferase, polypeptide 1): acts upstream of or within, IDA PMID:8134355
- Ccr2 (C-C motif chemokine receptor 2): acts upstream of or within, IMP (regulates cell migration) PMID:10854218; IMP (regulates cell migration) PMID:10899907; IMP (regulates cell migration) PMID:10993920
- Cdk5 (cyclin dependent kinase 5): acts upstream of or within, IMP PMID:12941275
- Cdkn1b (cyclin dependent kinase inhibitor 1B): acts upstream of or within, IDA PMID:15652749
- Cripto (cripto, EGF-CFC family member): acts upstream of or within, IMP (regulates cell migration) PMID:9876177
- Cxcl12 (C-X-C motif chemokine ligand 12): acts upstream of or within, IDA PMID:12183377; IGI with Tff2 PMID:19064997
- Cxcr4 (C-X-C motif chemokine receptor 4): acts upstream of or within, IMP (regulates cell migration) PMID:12183377; IMP PMID:12900445; IGI with Gab1 (regulates cell migration) PMID:16166380 | involved in, IEA
- Dock10 (dedicator of cytokinesis 10): involved in, IBA; IEA; ISO
- Edn3 (endothelin 3): acts upstream of or within, IMP (regulates cell migration) PMID:14138974
- Egfl7 (EGF-like domain 7): involved in, TAS PMID:15085134
- Epha3 (Eph receptor A3): acts upstream of or within, IGI with Nck1 PMID:19505147
- Erbb4 (erb-b2 receptor tyrosine kinase 4): involved in, IMP PMID:15543145; IEA
- Gab1 (growth factor receptor bound protein 2-associated protein 1): acts upstream of or within, IGI with Cxcr4 (regulates cell migration) PMID:16166380
- Gna13 (guanine nucleotide binding protein, alpha 13): acts upstream of or within, IMP (regulates cell migration) PMID:12077299 | involved in, IEA
- Gsx2 (GS homeobox 2): acts upstream of or within, IMP (occurs in telencephalon; regulates cell migration) PMID:18701439
- Itgb3 (integrin beta 3): acts upstream of or within, IMP (regulates cell migration) PMID:15031111
- Kif14 (kinesin family member 14): acts upstream of or within, ISO PMID:23209302
- Krt5 (keratin 5): involved in, IMP PMID:19267394
- Ldb1 (LIM domain binding 1): involved in, IDA PMID:19675209
- Ldb2 (LIM domain binding 2): involved in, IMP PMID:19675209
- Lmna (lamin A): involved in, IMP PMID:17631533
- Lmo4 (LIM domain only 4): involved in, IDA PMID:25882817
- Map3k1 (mitogen-activated protein kinase kinase kinase 1): acts upstream of or within, IMP PMID:12941696
- Mmp10 (matrix metallopeptidase 10): acts upstream of or within, IMP PMID:11869290
- Mmp3 (matrix metallopeptidase 3): acts upstream of or within, IMP PMID:11869290
- Mysm1 (myb-like, SWIRM and MPN domains 1): acts upstream of or within, IMP (regulates cell migration) PMID:24721909
- Nck1 (non-catalytic region of tyrosine kinase adaptor protein 1): acts upstream of or within, IGI with Epha3 PMID:19505147
- Notch1 (notch 1): involved in, IMP PMID:20890042
- Ntn1 (netrin 1): acts upstream of or within, IDA PMID:10704383; IMP (regulates cell migration) PMID:16481423
- Pax6 (paired box 6): acts upstream of or within, IMP PMID:10409504; IMP (occurs in telencephalon; regulates cell migration) PMID:18701439 | involved in, IEA
- Pecam1: acts upstream of or within, IMP PMID:12890700 | involved in, IEA
- Phlda2 (pleckstrin homology like domain, family A, member 2): acts upstream of or within, IDA (regulates cell migration) PMID:19884348
- Pitx2 (paired-like homeodomain transcription factor 2): acts upstream of or within, IMP (regulates cell migration) PMID:12397115
- Plxna2 (plexin A2): involved in, IMP PMID:20877282; IBA
- Plxnd1 (plexin D1): involved in, IMP PMID:17318185; IBA
- Prkx (protein kinase, X-linked): involved in, ISS; IEA
- Rac1 (Rac family small GTPase 1): acts upstream of or within, IMP (regulates cell migration) PMID:17409253 | involved in, IBA; IEA; ISO
- Rcc2 (regulator of chromosome condensation 2): involved in, IMP PMID:19738201
- Rtn4 (reticulon 4): acts upstream of or within, ISO | involved in, ISS
- Slk (STE20-like kinase): involved in, IMP PMID:25882817; IBA; IEA; ISO
- Smarca4 (SWI/SNF related, matrix associated, actin dependent regulator of chromatin, subfamily a, member 4): acts upstream of or within, IMP PMID:23319608
- Srgap2 (SLIT-ROBO Rho GTPase activating protein 2): involved in, IDA PMID:26439400
- Sst (somatostatin): acts upstream of or within, IDA PMID:11780120 | involved in, IBA
- Stmn1 (stathmin 1): acts upstream of or within, IGI with Cdkn1b PMID:15652749
- Tek (TEK receptor tyrosine kinase): acts upstream of or within, IDA PMID:20060382; IMP PMID:9683559 | involved in, IEA
- Tff2 (trefoil factor 2 (spasmolytic protein 1)): acts upstream of or within, IGI with Cxcl12 PMID:19064997
- Tmsb4x (thymosin, beta 4, X chromosome): acts upstream of or within, IDA (regulates cell migration) PMID:15565145 | involved in, IBA
- Tnc (tenascin C): involved in, NAS PMID:12845616
- Tnn (tenascin N): involved in, IDA PMID:14709716; IEA; ISO
- Tnr (tenascin R): involved in, IDA PMID:2477380
- Unc5c (unc-5 netrin receptor C): acts upstream of or within, IMP PMID:10818148; IMP (regulates cell migration) PMID:9389662
- Usp17le (ubiquitin specific peptidase 17-like E): involved in, ISS
- Vcl (vinculin): acts upstream of or within, IDA PMID:12473693

Genes annotated directly: involved in, ISS; ISO (5):
- Nexn (nexilin)
- Spata13 (spermatogenesis associated 13)
- Flna (filamin, alpha)
- Srcin1 (SRC kinase signaling inhibitor 1)
- Mgat3 (mannoside acetylglucosaminyltransferase 3)

Genes annotated directly: involved in, IBA (32):
- Amotl1 (angiomotin-like 1)
- Amotl2 (angiomotin-like 2)
- Cort (cortistatin)
- Fgf1 (fibroblast growth factor 1)
- Fgf10 (fibroblast growth factor 10)
- Fgf15 (fibroblast growth factor 15)
- Fgf16 (fibroblast growth factor 16)
- Fgf17 (fibroblast growth factor 17)
- Fgf18 (fibroblast growth factor 18)
- Fgf2 (fibroblast growth factor 2)
- Fgf20 (fibroblast growth factor 20)
- Fgf21 (fibroblast growth factor 21)
- Fgf22 (fibroblast growth factor 22)
- Fgf23 (fibroblast growth factor 23)
- Fgf3 (fibroblast growth factor 3)
- Fgf4 (fibroblast growth factor 4)
- Fgf5 (fibroblast growth factor 5)
- Fgf6 (fibroblast growth factor 6)
- Fgf7 (fibroblast growth factor 7)
- Fgf8 (fibroblast growth factor 8)
- Fgf9 (fibroblast growth factor 9)
- Plxna1 (plexin A1)
- Plxna3 (plexin A3)
- Plxna4 (plexin A4)
- Plxnb1 (plexin B1)
- Plxnb2 (plexin B2)
- Plxnc1 (plexin C1)
- Rac3 (Rac family small GTPase 3)
- Tmsb10 (thymosin beta 10)
- Tmsb15a (thymosin beta 15a)
- Tmsb15b1 (thymosin beta 15b1)
- Tmsb15b2 (thymosin beta 15b2)

Genes annotated directly: involved in, IEA (9):
- Epha2 (Eph receptor A2)
- Gna12 (guanine nucleotide binding protein, alpha 12)
- Lama1 (laminin, alpha 1)
- Lama2 (laminin, alpha 2)
- Lama3 (laminin, alpha 3)
- Lama4 (laminin, alpha 4)
- Lama5 (laminin, alpha 5)
- Stk10 (serine/threonine kinase 10)
- Thy1

Genes annotated directly: involved in, ISO (7):
- Bex4 (brain expressed X-linked 4)
- Bex6 (brain expressed family member 6)
- Ccr5 (C-C motif chemokine receptor 5)
- Ceacam1
- Frmd5 (FERM domain containing 5)
- Sdc3 (syndecan 3)
- Wdr44 (WD repeat domain 44)

Genes annotated directly: involved in, ISS; IEA; ISO (12):
Adgrg3 Camsap3 Cyrib Hace1 Macf1 Meak7 Plekhg3 Rhoa Rigi Rock1 Tbccd1 Tmigd1

Genes annotated directly: involved in, IEA; ISO (5):
- Enpp2 (ectonucleotide pyrophosphatase/phosphodiesterase 2)
- Kif2a (kinesin family member 2A)
- Mink1 (misshapen-like kinase 1 (zebrafish))
- Rhob (ras homolog family member B)
- Ttbk2 (tau tubulin kinase 2)

Complexes and other annotated entities (3):
- Tenascin-C complex: involved in, NAS PMID:12845616
- Tenascin-R complex: involved in, IDA PMID:2477380
- Tenascin-W complex: involved in, IDA PMID:14709716

GO term: regulation of cell migration
Any process that modulates the frequency, rate or extent of cell migration.
Identifier: GO:0030334
Parent terms: is a regulation of cell motility
Regulates: regulates cell migration
Child terms with annotated genes: regulation of leukocyte migration (246); regulation of endothelial cell migration (181); regulation of epithelial cell migration (74); regulation of fibroblast migration (44); regulation of smooth muscle cell migration (108); directional guidance of interneurons involved in migration from the subpallium to the cortex (2); positive regulation of cell migration (626); negative regulation of cell migration (332); regulation of neuroblast migration (1); regulation of cell migration involved in somitogenic axis elongation (1); regulation of trophoblast cell migration (16); regulation of wound healing, spreading of epidermal cells (9); regulation of glial cell migration (25); regulation of substrate-dependent cell migration, cell attachment to substrate (3); regulation of cell chemotaxis to fibroblast growth factor (6); regulation of cardiac neural crest cell migration involved in outflow tract morphogenesis (3); regulation of mesenchymal stem cell migration (4); regulation of hematopoietic stem cell migration (2); regulation of metanephric mesenchymal cell migration (4); regulation of neuron migration (60)
